Set: SIN3-SAP25 complex
Species: Homo sapiens
Database: Harmonizome dataset CORUM Protein Complexes
Link: http://mips.helmholtz-muenchen.de/genre/proj/corum/complexdetails.html?id=691
Set type: protein complex
Association: protein-protein complex associations from curated complexes
Measurement: association by literature curation

Genes (11):
- ARID4B (AT-rich interaction domain 4B)
- HDAC1 (histone deacetylase 1)
- HDAC2 (histone deacetylase 2)
- RBBP4 (RB binding protein 4, chromatin remodeling factor)
- RBBP7 (RB binding protein 7, chromatin remodeling factor)
- SAP130 (Sin3A associated protein 130)
- SAP18 (Sin3A associated protein 18)
- SAP25 (Sin3A associated protein 25)
- SAP30 (Sin3A associated protein 30)
- SIN3A (SIN3 transcription regulator family member A)
- SUDS3 (SIN3A corepressor complex component SDS3)
